G6PD (Homo sapiens): relations recorded in curated interaction databases

G6PD interacts with AAR2 (BioGRID) [PMID 28515276]; ACE2 (BioGRID) [PMID 36057605]; ACTG1 (BioGRID) [PMID 35831314]; AGR2 (BioGRID) [PMID 30575818]; AKT2 (BioGRID) [PMID 35831314]; ALDH7A1 (BioGRID) [PMID 22863883]; AP1B1 (BioGRID) [PMID 35831314]; AP2M1 (BioGRID) [PMID 35831314]; ARFIP1 (BioGRID) [PMID 26344197]; ARHGAP24 (BioGRID) [PMID 36168627]; ARMT1 (BioGRID) [PMID 26344197]; ATF2 (BIND) [PMID 15546613]; ATP1A1 (BioGRID) [PMID 35681168]; ATP6V1B2 (BioGRID) [PMID 33961781]; BAG3 (BioGRID) [PMID 23824909]; BAP1 (BioGRID) [PMID 35446349]; BIRC3 (BioGRID) [PMID 30948266]; BLMH (BioGRID) [PMID 26344197]; BMI1 (IntAct/BioGRID) [PMID 34316702]; BRD4 (BioGRID) [PMID 32416067]; BTD (BioGRID) [PMID 35831314]; CA10 (IntAct/BioGRID) [PMID 26186194, 28514442]; CAPN1 (BioGRID) [PMID 22863883, 35831314]; CAT (IntAct/BioGRID) [PMID 29568061]; CAV1 (IntAct/BioGRID) [PMID 31980649].
G6PD interacts with CCNF (BioGRID) [PMID 36114006]; CCT4 (BioGRID) [PMID 22939629]; CDA (BioGRID) [PMID 26344197]; CDC42 (BioGRID) [PMID 31478661]; CDC73 (BioGRID) [PMID 27462432]; CFTR (IntAct) [PMID 36012204]; CIAPIN1 (BioGRID) [PMID 35831314]; CKB (BioGRID) [PMID 22863883]; CNDP2 (BioGRID) [PMID 22863883]; COLEC10 (HPRD) [PMID 16236267]; COMMD1 (IntAct/BioGRID) [PMID 28514442]; CPSF6 (BioGRID) [PMID 35271311]; CSAG2 (IntAct) [PMID 32761762]; CSAG3 (IntAct) [PMID 32761762]; CTCF (BIND) [PMID 15669143]; CTR9 (IntAct/BioGRID) [PMID 26496610]; CUL5 (BioGRID) [PMID 35831314]; CYLD (BioGRID) [PMID 31067453]; DARS1 (BioGRID) [PMID 35831314]; DDX60 (IntAct/BioGRID) [PMID 30833792]; DNAJC7 (BioGRID) [PMID 35831314]; DPYSL2 (BioGRID) [PMID 35831314]; DSP (BioGRID) [PMID 35831314]; DUT (BioGRID) [PMID 26344197]; DYRK1A (BioGRID) [PMID 30773093].
G6PD interacts with E2F1 (BIND) [PMID 11799066, 11799067]; E2F2 (BIND) [PMID 11799066]; E2F3 (BIND) [PMID 11799066]; E2F4 (BIND) [PMID 11799066, 11799067, 15525513, 15782160]; EFTUD2 (BioGRID) [PMID 28515276]; EGLN3 (BioGRID) [PMID 26972000]; EIF4H (BioGRID) [PMID 22863883]; EIF5 (BioGRID) [PMID 22863883]; EMC4 (BioGRID) [PMID 27342126]; EPRS1 (BioGRID) [PMID 35831314]; ERO1A (BioGRID) [PMID 35831314]; ERP44 (BioGRID) [PMID 22863883]; ESR1 (BioGRID) [PMID 33731348]; ESR2 (BioGRID) [PMID 29509190]; EZH2 (BioGRID) [PMID 36517590]; FDPS (BioGRID) [PMID 26344197]; FKBP5 (BioGRID) [PMID 35271311]; FN1 (IntAct/BioGRID) [PMID 19738201]; GART (BioGRID) [PMID 35831314]; GBP2 (BioGRID) [PMID 22863883]; GFUS (BioGRID) [PMID 26344197]; GLA (BioGRID) [PMID 22863883]; GLB1 (BioGRID) [PMID 35831314]; GNS (BioGRID) [PMID 22863883]; GRB2 (IntAct/BioGRID) [PMID 31980649].
G6PD interacts with GRN (IntAct) [PMID 26370502]; GSK3B (BioGRID) [PMID 30711629]; GSTM3 (BioGRID) [PMID 35831314]; H1-2 (IntAct/BioGRID) [PMID 30021884]; H3-3A (BIND) [PMID 15669143]; H3-3B (BIND) [PMID 15669143]; HARS1 (BioGRID) [PMID 22939629, 26344197, 35831314]; HDAC6 (BioGRID) [PMID 35676659]; HNF4A (BIND) [PMID 14988562]; HSCB (IntAct/BioGRID) [PMID 28380382]; HSPA1A (BioGRID) [PMID 32687490]; HSPA1B (BioGRID) [PMID 32687490]; HSPA7 (BioGRID) [PMID 32687490]; HSPA8 (BioGRID) [PMID 32687490, 35271311]; HSPA9 (BioGRID) [PMID 26344197]; HSPB1 (IntAct/BioGRID) [PMID 21157431, 26344197, 35831314]; HSPBP1 (BioGRID) [PMID 35831314]; IAH1 (BioGRID) [PMID 35831314]; IARS1 (BioGRID) [PMID 35831314]; IDH2 (BioGRID) [PMID 26344197]; INS (BioGRID) [PMID 32457219]; ISOC1 (BioGRID) [PMID 22863883]; JUN (BIND) [PMID 15546613]; KIF14 (BioGRID) [PMID 31586073]; KRT18 (BioGRID) [PMID 35831314].
G6PD interacts with LARS1 (BioGRID) [PMID 35831314]; LDHB (BioGRID) [PMID 22863883]; LINC00624 (BioGRID) [PMID 36252997]; LINC01554 (BioGRID) [PMID 30809309]; LRPAP1 (BioGRID) [PMID 35831314]; MALAT1 (BioGRID) [PMID 28973437]; MAP2K1 (BioGRID) [PMID 27684187]; MAPT (IntAct/BioGRID) [PMID 35063084, 35831314]; MAT2A (BioGRID) [PMID 35831314]; MAT2B (BioGRID) [PMID 22863883, 35831314]; MCM2 (BioGRID) [PMID 25963833]; MDP1 (BioGRID) [PMID 28675297]; MED18 (IntAct/BioGRID) [PMID 28514442, 33961781]; METTL14 (BioGRID) [PMID 36597993]; MTMR2 (BioGRID) [PMID 35271311]; MYC (BioGRID) [PMID 29467282, 35013218]; MYO6 (BioGRID) [PMID 26344197]; NAA40 (BioGRID) [PMID 33916271]; NAB2 (BioGRID) [PMID 35831314]; NBR1 (BioGRID) [PMID 33545068]; NDRG1 (BioGRID) [PMID 26344197]; NHERF1 (BioGRID) [PMID 22863883]; NHLRC2 (BioGRID) [PMID 30397336]; NTRK1 (BioGRID) [PMID 25921289]; OCRL (BioGRID) [PMID 35271311].
G6PD interacts with PAK2 (BioGRID) [PMID 22863883, 35831314]; PAK4 (BioGRID) [PMID 28542136]; PC (BioGRID) [PMID 35831314]; PDS5A (BioGRID) [PMID 35831314]; PDXK (BioGRID) [PMID 26344197]; PEPD (BioGRID) [PMID 35831314]; PER2 (BioGRID) [PMID 35122331]; PFAS (BioGRID) [PMID 35831314]; PGAM1 (BioGRID) [PMID 26344197]; PGD (BioGRID) [PMID 22863883]; PLA2G10 (IntAct/BioGRID) [PMID 28514442]; PLS3 (BioGRID) [PMID 35831314]; POLR2A (BIND) [PMID 15899964]; PPAT (BioGRID) [PMID 26186194]; PPL (BioGRID) [PMID 35831314]; PPM1H (BioGRID) [PMID 35831314]; PPP1R2 (BioGRID) [PMID 22863883]; PRKAR1A (IntAct/BioGRID) [PMID 31980649]; PRKCE (IntAct/BioGRID) [PMID 31980649]; PRKCG (IntAct/BioGRID) [PMID 31980649]; PRKN (BioGRID) [PMID 35256949, 35509820]; PRRC2C (BioGRID) [PMID 35831314]; PSMA4 (BioGRID) [PMID 35831314]; PTP4A1 (BioGRID) [PMID 28675297]; QARS1 (BioGRID) [PMID 35831314].
G6PD interacts with RAB11A (BioGRID) [PMID 37232246]; RAB1A (BioGRID) [PMID 35831314]; RAD23B (BioGRID) [PMID 26344197]; RAN (BioGRID) [PMID 35831314]; RANBP1 (BioGRID) [PMID 35831314]; RBL1 (BIND) [PMID 11799066]; RBL2 (BIND) [PMID 11799066, 15525513]; RDX (BioGRID) [PMID 35831314]; RNF113A (BioGRID) [PMID 35819319]; RPA1 (BioGRID) [PMID 35831314]; RPE (BioGRID) [PMID 26344197]; SAR1B (BioGRID) [PMID 35271311]; SBF2 (IntAct/BioGRID) [PMID 27880917]; SCIN (BioGRID) [PMID 35831314]; SEPHS1 (BioGRID) [PMID 26344197]; SFN (BioGRID) [PMID 22863883]; SH2D3C (IntAct/BioGRID) [PMID 31980649]; SH3GL3 (IntAct/BioGRID) [PMID 31980649]; SHOC2 (IntAct/BioGRID) [PMID 31980649]; SIRT2 (IntAct) [PMID 24769394]; SOX2 (BioGRID) [PMID 34732716]; STAU1 (BioGRID) [PMID 30948266]; STUB1 (BioGRID) [PMID 29511337]; TAF1 (BIND) [PMID 15899964]; TANGO2 (BioGRID) [PMID 26344197].
G6PD interacts with TGM2 (BioGRID) [PMID 22863883]; TGOLN2 (BioGRID) [PMID 35696571]; TIFAB (IntAct) [PMID 32101751]; TIPARP (BioGRID) [PMID 35439318]; TNF (BioGRID) [PMID 27545878]; TNK1 (BioGRID) [PMID 36736316]; TPD52 (BioGRID) [PMID 35831314]; TPRKB (BioGRID) [PMID 35831314]; TRIM14 (BioGRID) [PMID 29053956]; TRIM37 (BioGRID) [PMID 33194618]; TRIM67 (BioGRID) [PMID 36215168]; TRMT61A (BioGRID) [PMID 35831314]; UBA1 (BioGRID) [PMID 35831314]; UBE2V1 (BioGRID) [PMID 22863883]; UBFD1 (BioGRID) [PMID 22863883]; UFM1 (BioGRID) [PMID 26344197]; UNC13D (BioGRID) [PMID 26344197]; VCL (BioGRID) [PMID 22863883]; VCP (BioGRID) [PMID 35562734]; VHL (BioGRID) [PMID 30785802]; VIRMA (BioGRID) [PMID 29507755]; XPO1 (BioGRID) [PMID 26344197]; XPO7 (BioGRID) [PMID 35831314]; YWHAB (BioGRID) [PMID 22863883]; YWHAE (BioGRID) [PMID 22863883].
G6PD interacts with YWHAG (BioGRID) [PMID 22863883]; YWHAH (BioGRID) [PMID 22863883]; YWHAQ (BioGRID) [PMID 22863883]; YWHAZ (BioGRID) [PMID 22863883]; ZFYVE19 (BioGRID) [PMID 22863883]; ZNF622 (BioGRID) [PMID 22863883]; ZRANB1 (BioGRID) [PMID 35944360].